epidermis development
Drosophila melanogaster, Gene Ontology annotations

The process whose specific outcome is the progression of the epidermis over time, from its formation to the mature structure. The epidermis is the outer epithelial layer of an animal, it may be a single layer that produces an extracellular material (e.g. the cuticle of arthropods) or a complex stratified squamous epithelium, as in the case of many vertebrate species.

Identifier: GO:0008544
Parent terms: is a tissue development; is a animal gross anatomical part developmental process
Child terms with annotated genes: epidermal cell differentiation (54); epidermis morphogenesis (5)
Aspect: biological process
Evidence codes: IEA electronic annotation; IMP mutant phenotype; TAS traceable author statement

Genes annotated directly (10):
- Mbs (Myosin binding subunit): involved in, IMP PMID:17166923
- Rap1 (Rap1 GTPase): involved in, IEA
- lbe (ladybird early): involved in, IMP PMID:9006070
- EcR (Ecdysone receptor): involved in, IMP PMID:17166923
- puc (puckered): involved in, IMP PMID:8049480
- Rok (Rho kinase): involved in, IMP PMID:17166923
- lbl (ladybird late): involved in, IMP PMID:9006070
- hh (hedgehog): involved in, TAS PMID:10837029
- wg (wingless): involved in, IMP PMID:10837029
- lin (lines): involved in, IMP PMID:10837029

Further genes annotated to more specific terms (55):
- tow (target of wingless)
- fj (four-jointed)
- tsh (teashirt)
- trc (tricornered)
- Mtl (Mig-2-like)
- Rho1 (Rho1)
- Pgcl (Pepsinogen C-like)
- WASp (WASp)
- flr (flare)
- scrib (scribble)
- bon (bonus)
- SMC3 (Structural maintenance of chromosomes 3)
- fry (furry)
- Cip4 (Cdc42-interacting protein 4)
- Vang (Van Gogh)
- cora (coracle)
- frtz (fritz)
- sn (singed)
- sha (shavenoid)
- cno (canoe)
- sqh (spaghetti squash)
- par-1 (par-1)
- Rbsn-5 (Rabenosyn-5)
- Galphao (G protein alpha subunit o)
- Nost (Nostrin)
- yki (yorkie)
- m (miniature)
- ovo (ovo)
- tsr (twinstar)
- pk (prickle)
- spen (split ends)
- ATP6AP2 (ATPase H+ transporting accessory protein 2)
- ft (fat)
- fw (furrowed)
- tio (tiptop)
- dsh (dishevelled)
- Gli (Gliotactin)
- zip (zipper)
- qua (quail)
- LIMK1 (LIM domain kinase 1)
- ck (crinkled)
- vri (vrille)
- mwh (multiple wing hairs)
- cmb (combover)
- ds (dachsous)
- fz (frizzled)
- CG13123 (uncharacterized protein)
- l(2)gl (lethal (2) giant larvae)
- Rac1 (Rac1)
- in (inturned)
- f (forked)
- Cdc42 (Cell division cycle 42)
- stan (starry night)
- app (approximated)
- dgo (diego)
